Phenotype: resistance to chemicals: decreased (sodium disulfite)
Species: Saccharomyces cerevisiae S288C
Database: Saccharomyces Genome Database phenotype annotations
Parent terms: is a resistance to chemicals: decreased

Genes whose perturbation gives this phenotype (241):
- THI6: null, systematic mutation set PMID:34944020
- VPS38: null, homozygous diploid, competitive growth, sensitive to sulfite concentrations of about 34 μg/ml with a log(FC)<-5 PMID:31638329; null, systematic mutation set PMID:34944020
- RIC1: null, systematic mutation set PMID:34944020
- EOS1: null, systematic mutation set PMID:34944020
- MPH1: null, systematic mutation set PMID:34944020
- YNL198C: null, systematic mutation set PMID:34944020
- OPI7: null, homozygous diploid, competitive growth, sensitive to sulfite concentrations of about 34 μg/ml with a log(FC)<-5 PMID:31638329; null, systematic mutation set PMID:34944020
- ERG2: null, systematic mutation set PMID:34944020
- DST1: null, homozygous diploid, competitive growth, sensitive to sulfite concentrations of about 34 μg/ml with a log(FC)<-5 PMID:31638329; null, systematic mutation set PMID:34944020
- GSF2 (Gsf2p): null, systematic mutation set PMID:34944020
- FZF1: null, homozygous diploid, competitive growth, sensitive to sulfite concentrations of about 34 μg/ml with a log(FC)<-5 PMID:31638329; null, systematic mutation set PMID:34944020
- NDE1: null, systematic mutation set PMID:34944020
- VMS1: null, homozygous diploid, competitive growth, sensitive to sulfite concentrations of about 34 μg/ml with a log(FC)<-5 PMID:31638329
- SWC3 (Swc3p): null, systematic mutation set PMID:34944020
- RPP2A (ribosomal protein P2 RPP2A): null, systematic mutation set PMID:34944020
- CPR6 (peptidylprolyl isomerase CPR6): null, systematic mutation set PMID:34944020
- YMR031W-A: null, systematic mutation set PMID:34944020
- DAL81: null, homozygous diploid, competitive growth, sensitive to sulfite concentrations of about 34 μg/ml with a log(FC)<-5 PMID:31638329
- SNX4: null, homozygous diploid, competitive growth, sensitive to sulfite concentrations of about 34 μg/ml with a log(FC)<-5 PMID:31638329
- FRA1: null, homozygous diploid, competitive growth, sensitive to sulfite concentrations of about 34 μg/ml with a log(FC)<-5 PMID:31638329
- YNL089C: null, systematic mutation set PMID:34944020
- RPS27A: null, systematic mutation set PMID:34944020
- URA5: null, homozygous diploid, competitive growth, sensitive to sulfite concentrations of about 34 μg/ml with a log(FC)<-5 PMID:31638329
- ASG1: null, systematic mutation set PMID:34944020
- NPR2: null, homozygous diploid, competitive growth, sensitive to sulfite concentrations of about 34 μg/ml with a log(FC)<-5 PMID:31638329
- YOL118C: null, systematic mutation set PMID:34944020
- RPS4A: null, homozygous diploid, competitive growth, sensitive to sulfite concentrations of about 34 μg/ml with a log(FC)<-5 PMID:31638329
- ATG9: null, homozygous diploid, competitive growth, sensitive to sulfite concentrations of about 34 μg/ml with a log(FC)<-5 PMID:31638329
- RPS10B: null, systematic mutation set PMID:34944020
- RPS1A: null, systematic mutation set PMID:34944020
- ATG8: null, homozygous diploid, competitive growth, sensitive to sulfite concentrations of about 34 μg/ml with a log(FC)<-5 PMID:31638329
- YER079W: null, systematic mutation set PMID:34944020
- SXM1: null, homozygous diploid, competitive growth, sensitive to sulfite concentrations of about 34 μg/ml with a log(FC)<-5 PMID:31638329
- AGP2: null, systematic mutation set PMID:34944020
- TKL1: null, systematic mutation set PMID:34944020
- PHO23: null, systematic mutation set PMID:34944020
- YLR402W: null, systematic mutation set PMID:34944020
- APS3: null, homozygous diploid, competitive growth, sensitive to sulfite concentrations of about 34 μg/ml with a log(FC)<-5 PMID:31638329
- STP1: null, systematic mutation set PMID:34944020
- PER1: null, systematic mutation set PMID:34944020
- PEP8: null, homozygous diploid, competitive growth, sensitive to sulfite concentrations of about 34 μg/ml with a log(FC)<-5 PMID:31638329; null, classical genetics, significantly compromised growth compared to the control strain PMID:34944020; null, systematic mutation set PMID:34944020
- PRR1: null, homozygous diploid, competitive growth, sensitive to sulfite concentrations of about 34 μg/ml with a log(FC)<-5 PMID:31638329
- YNR005C: null, systematic mutation set PMID:34944020
- DPL1: null, systematic mutation set PMID:34944020
- SKI7: null, systematic mutation set PMID:34944020
- YKR073C (uncharacterized protein): null, homozygous diploid, competitive growth, sensitive to sulfite concentrations of about 34 μg/ml with a log(FC)<-5 PMID:31638329
- GAS1: null, systematic mutation set PMID:34944020
- PBA1: null, systematic mutation set PMID:34944020
- VPS34: null, classical genetics, significantly compromised growth compared to the control strain PMID:34944020
- UFD2: null, systematic mutation set PMID:34944020
- PAA1: null, homozygous diploid, competitive growth, sensitive to sulfite concentrations of about 34 μg/ml with a log(FC)<-5 PMID:31638329
- CKB2: null, systematic mutation set PMID:34944020
- UBX4: null, homozygous diploid, competitive growth, sensitive to sulfite concentrations of about 34 μg/ml with a log(FC)<-5 PMID:31638329
- MAL32: null, systematic mutation set PMID:34944020
- NST1: null, systematic mutation set PMID:34944020
- YPL182C: null, homozygous diploid, competitive growth, sensitive to sulfite concentrations of about 34 μg/ml with a log(FC)<-5 PMID:31638329
- SVP26 (Svp26p): null, systematic mutation set PMID:34944020
- VPS9: null, systematic mutation set PMID:34944020
- MAK3: null, homozygous diploid, competitive growth, sensitive to sulfite concentrations of about 34 μg/ml with a log(FC)<-5 PMID:31638329
- YLL044W: null, systematic mutation set PMID:34944020
- VAM3 (SNAP receptor VAM3): null, systematic mutation set PMID:34944020
- VPS29: null, classical genetics, significantly compromised growth compared to the control strain PMID:34944020; null, systematic mutation set PMID:34944020
- NBP2: null, homozygous diploid, competitive growth, sensitive to sulfite concentrations of about 34 μg/ml with a log(FC)<-5 PMID:31638329
- YLR202C: null, homozygous diploid, competitive growth, sensitive to sulfite concentrations of about 34 μg/ml with a log(FC)<-5 PMID:31638329
- NTG2: null, systematic mutation set PMID:34944020
- TMA10: null, systematic mutation set PMID:34944020
- RPA14: null, systematic mutation set PMID:34944020
- NUP188 (Nup188p): null, homozygous diploid, competitive growth, sensitive to sulfite concentrations of about 34 μg/ml with a log(FC)<-5 PMID:31638329
- TMA23: null, systematic mutation set PMID:34944020
- RVS161: null, systematic mutation set PMID:34944020
- BRE5: null, homozygous diploid, competitive growth, sensitive to sulfite concentrations of about 34 μg/ml with a log(FC)<-5 PMID:31638329; null, systematic mutation set PMID:34944020
- RIM8: null, systematic mutation set PMID:34944020
- LSM6: null, homozygous diploid, competitive growth, sensitive to sulfite concentrations of about 34 μg/ml with a log(FC)<-5 PMID:31638329
- RPS6B: null, systematic mutation set PMID:34944020
- VPS13: null, homozygous diploid, competitive growth, sensitive to sulfite concentrations of about 34 μg/ml with a log(FC)<-5 PMID:31638329
- ARP6: null, homozygous diploid, competitive growth, sensitive to sulfite concentrations of about 34 μg/ml with a log(FC)<-5 PMID:31638329
- MRX18: null, homozygous diploid, competitive growth, sensitive to sulfite concentrations of about 34 μg/ml with a log(FC)<-5 PMID:31638329
- YPT32: null, homozygous diploid, competitive growth, sensitive to sulfite concentrations of about 34 μg/ml with a log(FC)<-5 PMID:31638329
- YBL083C: null, homozygous diploid, competitive growth, sensitive to sulfite concentrations of about 34 μg/ml with a log(FC)<-5 PMID:31638329
- MAD3: null, systematic mutation set PMID:34944020
- MBF1: null, homozygous diploid, competitive growth, sensitive to sulfite concentrations of about 34 μg/ml with a log(FC)<-5 PMID:31638329
- SRN2: null, systematic mutation set PMID:34944020
- SSU1: null, homozygous diploid, competitive growth, sensitive to sulfite concentrations of about 34 μg/ml with a log(FC)<-5 PMID:31638329; null, systematic mutation set PMID:34944020
- DID2: null, systematic mutation set PMID:34944020
- GYP1: null, systematic mutation set PMID:34944020
- FPK1: null, systematic mutation set PMID:34944020
- SPP1: null, homozygous diploid, competitive growth, sensitive to sulfite concentrations of about 34 μg/ml with a log(FC)<-5 PMID:31638329
- CDA2: null, systematic mutation set PMID:34944020
- SRO9: null, systematic mutation set PMID:34944020
- VPS51: null, systematic mutation set PMID:34944020
- SIC1: null, systematic mutation set PMID:34944020
- SLA1: null, systematic mutation set PMID:34944020
- VPS36: null, homozygous diploid, competitive growth, sensitive to sulfite concentrations of about 34 μg/ml with a log(FC)<-5 PMID:31638329
- FYV4: null, systematic mutation set PMID:34944020
- UBP3: null, systematic mutation set PMID:34944020
- RPL9B: null, systematic mutation set PMID:34944020
- VPS8: null, systematic mutation set PMID:34944020
- MRS2: null, systematic mutation set PMID:34944020
- CWH43: null, homozygous diploid, competitive growth, sensitive to sulfite concentrations of about 34 μg/ml with a log(FC)<-5 PMID:31638329
- RPS7B: null, systematic mutation set PMID:34944020
- BNA3: null, systematic mutation set PMID:34944020
- LPX1: null, systematic mutation set PMID:34944020
- PAC2: null, systematic mutation set PMID:34944020
- TVS1: null, systematic mutation set PMID:34944020
- EAF1: null, systematic mutation set PMID:34944020
- ESBP6: null, systematic mutation set PMID:34944020
- SWR1: null, homozygous diploid, competitive growth, sensitive to sulfite concentrations of about 34 μg/ml with a log(FC)<-5 PMID:31638329
- DBF2 (serine/threonine-protein kinase DBF2): null, systematic mutation set PMID:34944020
- VPS17: null, homozygous diploid, competitive growth, sensitive to sulfite concentrations of about 34 μg/ml with a log(FC)<-5 PMID:31638329; null, classical genetics, significantly compromised growth compared to the control strain PMID:34944020
- MRF1: null, homozygous diploid, competitive growth, sensitive to sulfite concentrations of about 34 μg/ml with a log(FC)<-5 PMID:31638329
- SKI2: null, systematic mutation set PMID:34944020
- OPI8: null, systematic mutation set PMID:34944020
- YOL050C: null, homozygous diploid, competitive growth, sensitive to sulfite concentrations of about 34 μg/ml with a log(FC)<-5 PMID:31638329
- SER3: null, homozygous diploid, competitive growth, sensitive to sulfite concentrations of about 34 μg/ml with a log(FC)<-5 PMID:31638329
- PTH4: null, systematic mutation set PMID:34944020
- MNN2: null, systematic mutation set PMID:34944020
- YGL042C: null, systematic mutation set PMID:34944020
- SNF5: null, systematic mutation set PMID:34944020
- GET2: null, systematic mutation set PMID:34944020
- MBB1: null, systematic mutation set PMID:34944020
- VPS35: null, homozygous diploid, competitive growth, sensitive to sulfite concentrations of about 34 μg/ml with a log(FC)<-5 PMID:31638329; null, classical genetics, significantly compromised growth compared to the control strain PMID:34944020
- RIM9: null, systematic mutation set PMID:34944020
- OST4: null, systematic mutation set PMID:34944020
- YDR048C: null, homozygous diploid, competitive growth, sensitive to sulfite concentrations of about 34 μg/ml with a log(FC)<-5 PMID:31638329
- VPS30: null, homozygous diploid, competitive growth, sensitive to sulfite concentrations of about 34 μg/ml with a log(FC)<-5 PMID:31638329; null, classical genetics, significantly compromised growth compared to the control strain PMID:34944020; null, systematic mutation set PMID:34944020
- TRM82: null, homozygous diploid, competitive growth, sensitive to sulfite concentrations of about 34 μg/ml with a log(FC)<-5 PMID:31638329
- SNF11: null, systematic mutation set PMID:34944020
- UBI4: null, homozygous diploid, competitive growth, sensitive to sulfite concentrations of about 34 μg/ml with a log(FC)<-5 PMID:31638329
- OST3: null, systematic mutation set PMID:34944020
- RPL34B: null, homozygous diploid, competitive growth, sensitive to sulfite concentrations of about 34 μg/ml with a log(FC)<-5 PMID:31638329
- ZWF1: null, systematic mutation set PMID:34944020
- GET1: null, systematic mutation set PMID:34944020
- VPS5: null, homozygous diploid, competitive growth, sensitive to sulfite concentrations of about 34 μg/ml with a log(FC)<-5 PMID:31638329; null, classical genetics, significantly compromised growth compared to the control strain PMID:34944020; null, systematic mutation set PMID:34944020
- AVT3: null, systematic mutation set PMID:34944020
- PMR1: null, systematic mutation set PMID:34944020
- KHA1: null, homozygous diploid, competitive growth, sensitive to sulfite concentrations of about 34 μg/ml with a log(FC)<-5 PMID:31638329
- SER33: null, systematic mutation set PMID:34944020
- VAM10: null, homozygous diploid, competitive growth, sensitive to sulfite concentrations of about 34 μg/ml with a log(FC)<-5 PMID:31638329; null, systematic mutation set PMID:34944020
- SWI6: null, systematic mutation set PMID:34944020
- GLN3: null, homozygous diploid, competitive growth, sensitive to sulfite concentrations of about 34 μg/ml with a log(FC)<-5 PMID:31638329
- ROM2 (Rho family guanine nucleotide exchange factor ROM2): null, homozygous diploid, competitive growth, sensitive to sulfite concentrations of about 34 μg/ml with a log(FC)<-5 PMID:31638329
- GPX1: null, systematic mutation set PMID:34944020
- VPS20: null, homozygous diploid, competitive growth, sensitive to sulfite concentrations of about 34 μg/ml with a log(FC)<-5 PMID:31638329
- PET191: null, homozygous diploid, competitive growth, sensitive to sulfite concentrations of about 34 μg/ml with a log(FC)<-5 PMID:31638329
- MRT4: null, systematic mutation set PMID:34944020
- SAC1: null, systematic mutation set PMID:34944020
- SAC3: null, systematic mutation set PMID:34944020
- TRS65 (Trs65p): null, homozygous diploid, competitive growth, sensitive to sulfite concentrations of about 34 μg/ml with a log(FC)<-5 PMID:31638329
- SGT2: null, systematic mutation set PMID:34944020
- VMA21: null, systematic mutation set PMID:34944020
- YPR084W: null, systematic mutation set PMID:34944020
- SNX3: null, systematic mutation set PMID:34944020
- RPN4 (stress-regulated transcription factor RPN4): null, systematic mutation set PMID:34944020
- YGL214W: null, homozygous diploid, competitive growth, sensitive to sulfite concentrations of about 34 μg/ml with a log(FC)<-5 PMID:31638329; null, systematic mutation set PMID:34944020
- SKI8: null, systematic mutation set PMID:34944020
- CST6: null, systematic mutation set PMID:34944020
- LGE1: null, homozygous diploid, competitive growth, sensitive to sulfite concentrations of about 34 μg/ml with a log(FC)<-5 PMID:31638329
- RPS23A: null, systematic mutation set PMID:34944020
- ACM1: null, systematic mutation set PMID:34944020
- AHP1: null, homozygous diploid, competitive growth, sensitive to sulfite concentrations of about 34 μg/ml with a log(FC)<-5 PMID:31638329
- YSW1: null, systematic mutation set PMID:34944020
- ERG5: null, homozygous diploid, competitive growth, sensitive to sulfite concentrations of about 34 μg/ml with a log(FC)<-5 PMID:31638329
- ENT1: null, systematic mutation set PMID:34944020
- UBP6: null, homozygous diploid, competitive growth, sensitive to sulfite concentrations of about 34 μg/ml with a log(FC)<-5 PMID:31638329
- YGL024W: null, systematic mutation set PMID:34944020
- FPR1: null, systematic mutation set PMID:34944020
- THP2 (Thp2p): null, systematic mutation set PMID:34944020
- ATG3: null, homozygous diploid, competitive growth, sensitive to sulfite concentrations of about 34 μg/ml with a log(FC)<-5 PMID:31638329
- BPH1 (Bph1p): null, homozygous diploid, competitive growth, sensitive to sulfite concentrations of about 34 μg/ml with a log(FC)<-5 PMID:31638329
- END3: null, homozygous diploid, competitive growth, sensitive to sulfite concentrations of about 34 μg/ml with a log(FC)<-5 PMID:31638329
- YMR193C-A: null, homozygous diploid, competitive growth, sensitive to sulfite concentrations of about 34 μg/ml with a log(FC)<-5 PMID:31638329
- RPS27B: null, systematic mutation set PMID:34944020
- DUF1 (Duf1p): null, systematic mutation set PMID:34944020
- SMI1: null, systematic mutation set PMID:34944020
- RPL8A: null, systematic mutation set PMID:34944020
- YEL008W: null, homozygous diploid, competitive growth, sensitive to sulfite concentrations of about 34 μg/ml with a log(FC)<-5 PMID:31638329
- SIF2: null, systematic mutation set PMID:34944020
- GCN3: null, homozygous diploid, competitive growth, sensitive to sulfite concentrations of about 34 μg/ml with a log(FC)<-5 PMID:31638329; null, systematic mutation set PMID:34944020
- YBL094C: null, systematic mutation set PMID:34944020
- TGS1: null, systematic mutation set PMID:34944020
- BRP1: null, systematic mutation set PMID:34944020
- HAL9: null, homozygous diploid, competitive growth, sensitive to sulfite concentrations of about 34 μg/ml with a log(FC)<-5 PMID:31638329
- BUD7: null, homozygous diploid, competitive growth, sensitive to sulfite concentrations of about 34 μg/ml with a log(FC)<-5 PMID:31638329
- SWC5: null, homozygous diploid, competitive growth, sensitive to sulfite concentrations of about 34 μg/ml with a log(FC)<-5 PMID:31638329
- MET8: null, systematic mutation set PMID:34944020
- PDR5: null, homozygous diploid, competitive growth, sensitive to sulfite concentrations of about 34 μg/ml with a log(FC)<-5 PMID:31638329
- HEL2 (E3 ubiquitin-protein ligase HEL2): null, homozygous diploid, competitive growth, sensitive to sulfite concentrations of about 34 μg/ml with a log(FC)<-5 PMID:31638329
- FKS1: null, homozygous diploid, competitive growth, sensitive to sulfite concentrations of about 34 μg/ml with a log(FC)<-5 PMID:31638329; null, systematic mutation set PMID:34944020
- GCN2: null, homozygous diploid, competitive growth, sensitive to sulfite concentrations of about 34 μg/ml with a log(FC)<-5 PMID:31638329
- RCY1: null, systematic mutation set PMID:34944020
- VPS68: null, homozygous diploid, competitive growth, sensitive to sulfite concentrations of about 34 μg/ml with a log(FC)<-5 PMID:31638329
- DRS2: null, homozygous diploid, competitive growth, sensitive to sulfite concentrations of about 34 μg/ml with a log(FC)<-5 PMID:31638329; null, systematic mutation set PMID:34944020
- PAT1: null, homozygous diploid, competitive growth, sensitive to sulfite concentrations of about 34 μg/ml with a log(FC)<-5 PMID:31638329; null, systematic mutation set PMID:34944020
- PBS2: null, systematic mutation set PMID:34944020
- SMY2: null, systematic mutation set PMID:34944020
- VPS4: null, systematic mutation set PMID:34944020
- ERG6: null, homozygous diploid, competitive growth, sensitive to sulfite concentrations of about 34 μg/ml with a log(FC)<-5 PMID:31638329; null, systematic mutation set PMID:34944020
- YNL143C: null, systematic mutation set PMID:34944020
- RIM21: null, systematic mutation set PMID:34944020
- DCG1: null, systematic mutation set PMID:34944020
- RRD1: null, homozygous diploid, competitive growth, sensitive to sulfite concentrations of about 34 μg/ml with a log(FC)<-5 PMID:31638329
- DOA1 (Doa1p): null, homozygous diploid, competitive growth, sensitive to sulfite concentrations of about 34 μg/ml with a log(FC)<-5 PMID:31638329
- LEM3: null, homozygous diploid, competitive growth, sensitive to sulfite concentrations of about 34 μg/ml with a log(FC)<-5 PMID:31638329
- COQ9: null, homozygous diploid, competitive growth, sensitive to sulfite concentrations of about 34 μg/ml with a log(FC)<-5 PMID:31638329
- SAP30: null, homozygous diploid, competitive growth, sensitive to sulfite concentrations of about 34 μg/ml with a log(FC)<-5 PMID:31638329; null, systematic mutation set PMID:34944020
- RPS11B: null, systematic mutation set PMID:34944020
- RSM25: null, systematic mutation set PMID:34944020
- RLM1: null, homozygous diploid, competitive growth, sensitive to sulfite concentrations of about 34 μg/ml with a log(FC)<-5 PMID:31638329
- MOH1: null, homozygous diploid, competitive growth, sensitive to sulfite concentrations of about 34 μg/ml with a log(FC)<-5 PMID:31638329
- SNF8: null, homozygous diploid, competitive growth, sensitive to sulfite concentrations of about 34 μg/ml with a log(FC)<-5 PMID:31638329
- RAV2: null, systematic mutation set PMID:34944020
- GCN1: null, homozygous diploid, competitive growth, sensitive to sulfite concentrations of about 34 μg/ml with a log(FC)<-5 PMID:31638329
- CBS2: null, homozygous diploid, competitive growth, sensitive to sulfite concentrations of about 34 μg/ml with a log(FC)<-5 PMID:31638329
- EAF7: null, homozygous diploid, competitive growth, sensitive to sulfite concentrations of about 34 μg/ml with a log(FC)<-5 PMID:31638329
- SND3: null, systematic mutation set PMID:34944020
- CHS5: null, homozygous diploid, competitive growth, sensitive to sulfite concentrations of about 34 μg/ml with a log(FC)<-5 PMID:31638329; null, systematic mutation set PMID:34944020
- IRC14: null, systematic mutation set PMID:34944020
- YNL040W: null, systematic mutation set PMID:34944020
- ATG7: null, homozygous diploid, competitive growth, sensitive to sulfite concentrations of about 34 μg/ml with a log(FC)<-5 PMID:31638329
- BST1: null, homozygous diploid, competitive growth, sensitive to sulfite concentrations of about 34 μg/ml with a log(FC)<-5 PMID:31638329; null, systematic mutation set PMID:34944020
- GCN20: null, homozygous diploid, competitive growth, sensitive to sulfite concentrations of about 34 μg/ml with a log(FC)<-5 PMID:31638329
- GIS2: null, systematic mutation set PMID:34944020
- TLG2: null, systematic mutation set PMID:34944020
- CUE1: null, homozygous diploid, competitive growth, sensitive to sulfite concentrations of about 34 μg/ml with a log(FC)<-5 PMID:31638329
- RMT2: null, systematic mutation set PMID:34944020
- RPS1B: null, systematic mutation set PMID:34944020
- SCP160: null, homozygous diploid, competitive growth, sensitive to sulfite concentrations of about 34 μg/ml with a log(FC)<-5 PMID:31638329
- FKS3: null, systematic mutation set PMID:34944020
- ATG2: null, homozygous diploid, sensitive to sulfite concentrations of about 34 μg/ml in competition with an isogenic wt control PMID:31638329
- SKI3: null, systematic mutation set PMID:34944020
- SAC7: null, homozygous diploid, competitive growth, sensitive to sulfite concentrations of about 34 μg/ml with a log(FC)<-5 PMID:31638329
- PUN1: null, systematic mutation set PMID:34944020
- RPL14A: null, systematic mutation set PMID:34944020
- GCY1: null, systematic mutation set PMID:34944020
- YMR007W: null, systematic mutation set PMID:34944020
- TSR3: null, systematic mutation set PMID:34944020
- LDB16: null, homozygous diploid, competitive growth, sensitive to sulfite concentrations of about 34 μg/ml with a log(FC)<-5 PMID:31638329
- HUR1: null, systematic mutation set PMID:34944020
- PSK2: null, systematic mutation set PMID:34944020
- REC114: null, systematic mutation set PMID:34944020
- VRP1: null, systematic mutation set PMID:34944020
